Organism: Homo sapiens
Source: miEAA, GO Annotations indirect mature

microRNAs (74):
hsa-let-7b-5p hsa-miR-1-3p hsa-miR-10a-5p hsa-miR-10b-5p hsa-miR-1229-3p hsa-miR-125a-5p hsa-miR-1260b hsa-miR-1266-3p hsa-miR-1305 hsa-miR-132-3p hsa-miR-1323 hsa-miR-1324 hsa-miR-142-3p hsa-miR-153-5p hsa-miR-155-5p hsa-miR-188-5p hsa-miR-18a-3p hsa-miR-1915-5p hsa-miR-192-5p hsa-miR-193b-3p hsa-miR-203b-5p hsa-miR-206 hsa-miR-21-5p hsa-miR-212-3p hsa-miR-215-5p
hsa-miR-222-3p hsa-miR-2277-3p hsa-miR-25-3p hsa-miR-26a-1-3p hsa-miR-26a-2-3p hsa-miR-26b-5p hsa-miR-29a-3p hsa-miR-302c-3p hsa-miR-30a-5p hsa-miR-3121-3p hsa-miR-3136-3p hsa-miR-3166 hsa-miR-324-5p hsa-miR-331-3p hsa-miR-335-3p hsa-miR-3662 hsa-miR-3671 hsa-miR-3691-3p hsa-miR-373-3p hsa-miR-3977 hsa-miR-423-5p hsa-miR-4313 hsa-miR-4473 hsa-miR-4480 hsa-miR-455-3p
hsa-miR-4662a-5p hsa-miR-4714-3p hsa-miR-4729 hsa-miR-4762-5p hsa-miR-484 hsa-miR-505-3p hsa-miR-512-3p hsa-miR-520f-3p hsa-miR-548b-3p hsa-miR-548o-3p hsa-miR-556-3p hsa-miR-5692a hsa-miR-5696 hsa-miR-607 hsa-miR-633 hsa-miR-6507-5p hsa-miR-6718-5p hsa-miR-6732-3p hsa-miR-676-5p hsa-miR-6793-3p hsa-miR-6801-5p hsa-miR-6883-3p hsa-miR-92a-3p hsa-miR-95-5p

microRNA set: contractile ring (GO:0070938)
